# leukocyte chemotaxis involved in inflammatory response

Organism: Sus scrofa
Source: Gene Ontology annotations
Aspect: biological process
Evidence codes: IEA electronic annotation; ISS sequence or structural similarity

The movement of an immune cell in response to an external stimulus contributing to an inflammatory response.

Genes annotated directly (4):
- MDK (midkine): involved in, IEA
- ALOX5 (arachidonate 5-lipoxygenase): involved in, IEA
- PTN (pleiotrophin): involved in, ISS; IEA
- NINJ1 (ninjurin 1): involved in, IEA

Identifier: GO:0002232
Parent terms: is a leukocyte migration involved in inflammatory response; is a leukocyte chemotaxis
